# Lethal polymalformative syndrome, Boissel type ORPHA:210144

Organism: Homo sapiens
Source: Enrichr library Orphanet Augmented 2021
Set type: genes associated with a disease
Resource: http://www.orphadata.org/

Genes (101):
- EFCAB6 (EF-hand calcium binding domain 6)
- CCDC90B (coiled-coil domain containing 90B)
- TBCK (TBC1 domain containing kinase)
- CPLANE1 (ciliogenesis and planar polarity effector complex subunit 1)
- TBC1D8B (TBC1 domain family member 8B)
- TMEM182 (transmembrane protein 182)
- PCDHA4 (protocadherin alpha 4)
- MAGI2 (membrane associated guanylate kinase, WW and PDZ domain containing 2)
- TBC1D32 (TBC1 domain family member 32)
- SMAD2 (SMAD family member 2)
- FBXL2 (F-box and leucine rich repeat protein 2)
- NEDD4 (NEDD4 E3 ubiquitin protein ligase)
- ADAMTSL3 (ADAMTS like 3)
- KPNA5 (karyopherin subunit alpha 5)
- CFAP69 (cilia and flagella associated protein 69)
- PGM5P2 (phosphoglucomutase 5 pseudogene 2)
- ABI2 (abl interactor 2)
- SHISA9 (shisa family member 9)
- STK33 (serine/threonine kinase 33)
- ABCC9 (ATP binding cassette subfamily C member 9)
- SSBP2 (single stranded DNA binding protein 2)
- CCDC122 (coiled-coil domain containing 122)
- MAB21L3 (mab-21 like 3)
- CEP126 (centrosomal protein 126)
- FAM227A (family with sequence similarity 227 member A)
- ANKRD36 (ankyrin repeat domain 36)
- CFAP54 (cilia and flagella associated protein 54)
- NOPCHAP1 (NOP protein chaperone 1)
- TCTN1 (tectonic family member 1)
- NAV3 (neuron navigator 3)
- MTRFR (mitochondrial translation release factor in rescue)
- FER (FER tyrosine kinase)
- ZNF562 (zinc finger protein 562)
- ZNF483 (zinc finger protein 483)
- AGO3 (argonaute RISC catalytic component 3)
- CLN5 (CLN5 lysosomal BMP synthase)
- CDKL5 (cyclin dependent kinase like 5)
- TOGARAM1 (TOG array regulator of axonemal microtubules 1)
- ZNF445 (zinc finger protein 445)
- ASH1L (ASH1 like histone lysine methyltransferase)
- ICA1L (islet cell autoantigen 1 like)
- EFHC1 (EF-hand domain containing 1)
- C4orf36 (chromosome 4 open reading frame 36)
- BLOC1S6 (biogenesis of lysosomal organelles complex 1 subunit 6)
- PEAK1 (pseudopodium enriched atypical kinase 1)
- LCLAT1 (lysocardiolipin acyltransferase 1)
- TMEM212 (transmembrane protein 212)
- MGAT4C (MGAT4 family member C)
- ZNF471 (zinc finger protein 471)
- CSPG4P12 (chondroitin sulfate proteoglycan 4 pseudogene 12)
- FAM241A (family with sequence similarity 241 member A)
- ZNF713 (zinc finger protein 713)
- TTC7B (tetratricopeptide repeat domain 7B)
- FTO (FTO alpha-ketoglutarate dependent dioxygenase)
- CCDC30 (coiled-coil domain containing 30)
- SHPRH (SNF2 histone linker PHD RING helicase)
- MCF2L2 (MCF.2 cell line derived transforming sequence-like 2)
- REV3L (REV3 like, DNA directed polymerase zeta catalytic subunit)
- MIPOL1 (mirror-image polydactyly 1)
- INTU (inturned planar cell polarity protein)
- KIAA1328 (KIAA1328)
- ZNF793 (zinc finger protein 793)
- ZNF382 (zinc finger protein 382)
- ZSCAN30 (zinc finger and SCAN domain containing 30)
- TNRC6B (trinucleotide repeat containing adaptor 6B)
- ASB3 (ankyrin repeat and SOCS box containing 3)
- MORC4 (MORC family CW-type zinc finger 4)
- FAM228B (family with sequence similarity 228 member B)
- USP33 (ubiquitin specific peptidase 33)
- FRK (fyn related Src family tyrosine kinase)
- WDPCP (WD repeat containing planar cell polarity effector)
- LRRTM2 (leucine rich repeat transmembrane neuronal 2)
- CCDC144A (coiled-coil domain containing 144A)
- CHD9 (chromodomain helicase DNA binding protein 9)
- FSIP2 (fibrous sheath interacting protein 2)
- ZNF519 (zinc finger protein 519)
- REXO1L1P (REXO1 like 1, pseudogene)
- ODF2L (outer dense fiber of sperm tails 2 like)
- TMEM45A (transmembrane protein 45A)
- ASTN2 (astrotactin 2)
- SCD5 (stearoyl-CoA desaturase 5)
- ATP9B (ATPase phospholipid transporting 9B)
- TULP4 (TUB like protein 4)
- ZNF891 (zinc finger protein 891)
- UNC80 (unc-80 subunit of NALCN channel complex)
- ADAM32 (ADAM metallopeptidase domain 32)
- ZNF280D (zinc finger protein 280D)
- CCDC171 (coiled-coil domain containing 171)
- MYO9A (myosin IXA)
- ORC4 (origin recognition complex subunit 4)
- KCNB1 (potassium voltage-gated channel subfamily B member 1)
- C8orf34 (chromosome 8 open reading frame 34)
- SCAI (suppressor of cancer cell invasion)
- OPHN1 (oligophrenin 1)
- SPINK9 (serine peptidase inhibitor Kazal type 9)
- NEGR1 (neuronal growth regulator 1)
- MBD5 (methyl-CpG binding domain protein 5)
- LRRTM4 (leucine rich repeat transmembrane neuronal 4)
- DNAL1 (dynein axonemal light chain 1)
- RPAP2 (RNA polymerase II associated protein 2)
- RUFY2 (RUN and FYVE domain containing 2)
